PMC6536549-41467 2019 10065 MOESM4 ESM.xlsx-causal Networks Up Down Genes x-Master Regulator
Homo sapiens, Enrichr library Rummagene signatures

Study: PMC6536549
Set type: gene sets mined from supplementary tables of open-access papers
Resource: https://rummagene.com/

Labelled up (241):
ABI1 ACTB ACVRL1 AHI1 APLN AREG ARID5B ASAP1 ASGR2 ASS1 ASXL1 ASXL2 ATP1A1 ATP2B4 BACH2 BCAS2 BCKDHA BNIP3L BRD4 CCND1 CCNE1 CD38 CDK14 CDKN2A CELF2
CHCHD4 CIP2A CKS1B CKS2 CNOT7 COP1 COPS4 CPE CREM CRHR1 CRHR2 CSF2RA CSNK1E CTSG CUL7 CXCL12 DHODH DOCK3 DOK1 DYRK1A E2F1 E2F2 E2F6 EIF3A EIF3E
EP400 ERBB2 F11 F7 FADS2 FBH1 FBLN2 FBXO4 FGF3 FGFR1 FKBP4 FOXM1 FOXO1 FZR1 GABPB1 GATA1 GDF15 GHR GLDN GNA13 GNL2 GON4L GP9 GPER1 GRM4
H2AX HELLS HGF HGFAC HPN HRAS HSPG2 HYAL1 IFITM1 IFITM3 IL17RC INIP INTS3 IRS1 ITGAV ITGB5 ITPRID2 JUND KDM3A KDM5A KDM5B KLF3 KLF5 KLF8 KLHL40
KMT2D KNDC1 LCOR LIN28A LIN9 LINC02210-CRHR1 LMNB1 LMX1A LMX1B LOX LPXN LRAT MAP3K11 MAPK1 MBD4 MDK MECP2 MED1 MED28 MGP MITF MKKS MLXIPL MMP1 MMS22L
MPG MTPN MUS81 MYBL2 MYH11 NCOA1 NCOA3 NDUFA13 NEK8 NOC3L NR2C1 NRCAM NREP NRG4 NTRK2 NUPR1 PA2G4 PAXIP1 PCYT1A PDCL PDGFC PGR PIAS1 PIM2 PLSCR3
PML PNRC1 POLH PPBP PPEF2 PRKACA PSAP PTGER2 PTPN18 PTPN3 PTPRR PTPRZ1 PTS QKI RABL6 RAD21 RAD50 RARA RASA4 RASA4B RB1 RBCK1 RBL1 RBX1 REL
RGS6 RNF2 RORC RPL23A RSL1D1 RUNX2 RUNX3 S1PR5 SEMA4A SKAP1 SKP1 SMAD5 SMARCA4 SMC3 SMOC2 SMYD2 SNCAIP SP100 SPI1 SPP1 SPTAN1 SRSF1 SRSF2 SRSF6 SRY
SSBP2 STAM STK11 STK16 STRAP STUB1 SULT2B1 SYVN1 TACC3 TADA3 TAL1 TASP1 TBX2 TERF2 TFAP4 TFDP2 THPO TMEM175 TNFSF11 TNKS TOR1A TP53 TPTEP2-CSNK1E TRA2B TRAP1
TRERF1 TRIM29 TRIM33 TTK UCHL1 UHRF2 ULBP1 ULBP2 ULBP3 VWC2 WNT7B WWOX YY1AP1 ZBTB33 ZMIZ1 ZNF346
